disorder of copper metabolism
Homo sapiens, GenCC gene-disease validity submissions

Identifier: MONDO:0017762

Shown not to apply (1):
- CCS (copper chaperone for superoxide dismutase): no known disease relationship (unknown, ClinGen)
